ZFP91 (Homo sapiens): relations recorded in MSigDB transcription factor motif sets

ZFP91 has its expression controlled by AHR; ARNT; ESRRA; ETS1; ETS2; LEF1; MAX; MAZ; MTF1; MYC; MYCN; MYOD1; MYOG; NHLH1; NRF1; PAX4; PCBP1; SMAD1; SP1; SPZ1; TCF3; YY1; ZBTB14; ZIC3.